CHMP2B
Homo sapiens, miEAA, NPInter mature

microRNAs (62):
- hsa-miR-1208
- hsa-miR-1248
- hsa-miR-1256
- hsa-miR-126-3p
- hsa-miR-1276
- hsa-miR-129-2-3p
- hsa-miR-1299
- hsa-miR-130a-3p
- hsa-miR-181a-3p
- hsa-miR-181b-5p
- hsa-miR-181c-3p
- hsa-miR-181d-5p
- hsa-miR-186-3p
- hsa-miR-187-3p
- hsa-miR-1911-3p
- hsa-miR-19a-3p
- hsa-miR-19b-1-5p
- hsa-miR-19b-2-5p
- hsa-miR-200b-3p
- hsa-miR-200c-3p
- hsa-miR-205-3p
- hsa-miR-2052
- hsa-miR-2054
- hsa-miR-218-1-3p
- hsa-miR-23a-3p
- hsa-miR-23b-3p
- hsa-miR-30a-3p
- hsa-miR-30b-3p
- hsa-miR-30c-1-3p
- hsa-miR-30d-3p
- hsa-miR-30e-3p
- hsa-miR-3128
- hsa-miR-3134
- hsa-miR-339-3p
- hsa-miR-33a-3p
- hsa-miR-374c-5p
- hsa-miR-4262
- hsa-miR-429
- hsa-miR-4307
- hsa-miR-4329
- hsa-miR-4458
- hsa-miR-450b-3p
- hsa-miR-466
- hsa-miR-490-3p
- hsa-miR-493-3p
- hsa-miR-500a-3p
- hsa-miR-507
- hsa-miR-518a-3p
- hsa-miR-527
- hsa-miR-543
- hsa-miR-548b-3p
- hsa-miR-548c-3p
- hsa-miR-548p
- hsa-miR-557
- hsa-miR-587
- hsa-miR-617
- hsa-miR-626
- hsa-miR-636
- hsa-miR-654-3p
- hsa-miR-655-3p
- hsa-miR-664a-3p
- hsa-miR-877-3p
